Organism: Mus musculus (genes given as human orthologs)
Source: Harmonizome dataset MPO Gene-Phenotype Associations
Set type: phenotype
Association: gene-phenotype associations from phenotyping studies of knockout mice
Measurement: association by various assays depending on phenotype

Genes (211):
ABCC1, ADORA3, ALOX5, ALOX5AP, ARHGAP15, ARHGEF1, ASXL1, B4GALT1, BCL2A1, BCR, BTK, C3, C3AR1, C5AR1, CAPG, CAV1, CBLB, CCL11, CCL13, CCR1, CCR3, CCR6, CD14, CD300A, CD300LF,
CD44, CD47, CD69, CDH5, CEBPE, CHI3L1, CLCN3, CLEC6A, CLEC7A, CLNK, CMA1, CMKLR1, CORO1A, CSF2RB, CSF3, CSF3R, CTSC, CTTN, CXCL6, CXCR2, CYBA, CYBB, DOCK2, DOK2, DUSP1,
DUSP2, EDIL3, ELANE, ENTPD1, FASTK, FCER1A, FCER1G, FCER2, FCGR2A, FCGR2B, FCMR, FFAR2, FGG, FLOT1, FPR1, FPR2, FUT7, FYN, G6PC3, GAB2, GBP5, GIT2, GJA1, GNAI2, GSN,
HCK, HRH4, HSPB1, HVCN1, ICAM1, ICAM2, IL12B, IL13, IL17RA, IL18, IL1R1, IL21R, IL23A, IL2RG, IL33R, IL4, IL5, IL6, INPP5D, ITGAL, ITGAM, ITGB2, JDP2, KDM6B, KIT,
KMT2E, LAT2, LBP, LCN2, LCP1, LGALS3, LILRB4, LSP1, LTB4R, LTB4R2, LY96, MDK, MILR1, MIR142, MIR223, MITF, MMP24, MMP28, MMP9, MPO, MPP1, MS4A2, MYD88, MYO1F, NCF1,
NCF4, NCKAP1L, NDST2, NF1, NFATC2, NLRP12, NLRX1, NOD2, NOS1, NOS3, NPR1, ORAI1, OTUD7B, P2RX7, PADI2, PADI4, PAK1, PDE4B, PDE4D, PGLYRP1, PIK3CG, PIK3R5, PILRA, PIM1, PIP5K1B,
PLA2G10, PLA2G3, PLA2G4A, PLAC8, PLAU, PLAUR, PLD2, PRAM1, PREX1, PRKCD, PTGDR, PTGDR2, PTGDS, PTN, PTPRC, RAB27A, RAC2, RAP1A, RASGRP4, RELB, RGS13, RHOH, RIGI, ROCK1, S100A4,
S100A9, SAC3D1, SELE, SELENOK, SELL, SELP, SELPLG, SERPINB1, SFTPD, SIGLEC8, SIGLEC9, SLAMF6, SLC37A4, SMAD3, SMPD1, SPRED1, SSTR4, ST3GAL6, ST6GAL1, STAT6, STIM1, STX11, STXBP2, SYK, TACR1,
TAX1BP1, TICAM1, TLR4, TNF, TPSAB1, TRAF3IP2, TRIB3, TRPM2, VAMP8, WAS, WDR1

Set: abnormal granulocyte physiology
any functional anomaly of neutrophils, eosinophils, or basophils (Mammalian Phenotype Ontology, MP_0002462)
Link: http://www.informatics.jax.org/searches/Phat.cgi?id=MP:0002462
